microRNA set: NONMMUG016450
Species: Mus musculus
Database: miEAA, NPInter mature

microRNAs (2):
mmu-miR-491-5p, mmu-miR-7003-5p
